# rRNA 3'-end processing

Organism: Danio rerio
Source: Gene Ontology annotations
Aspect: biological process
Evidence codes: IBA biological aspect of ancestor

Any process involved in forming the mature 3' end of an rRNA molecule.

Genes annotated directly (2):
- rexo1 (REX1, RNA exonuclease 1 homolog): involved in, IBA
- zgc:152968 (zgc:152968): involved in, IBA

Further genes annotated to more specific terms (6):
exosc1, exosc10, exosc2, exosc9, gnl3, rps21

Identifier: GO:0031125
Synonyms: rRNA 3' end processing
Parent terms: is a rRNA processing; is a RNA 3'-end processing
Child terms with annotated genes: endonucleolytic cleavage to generate mature 3'-end of SSU-rRNA from (SSU-rRNA, 5.8S rRNA, LSU-rRNA) (1); exonucleolytic trimming to generate mature 3'-end of 5.8S rRNA from tricistronic rRNA transcript (SSU-rRNA, 5.8S rRNA, LSU-rRNA) (5)
